# DYRK1B (dual specificity tyrosine phosphorylation regulated kinase 1B)

Organism: Homo sapiens
Source: KEA3, mentha library
Content: binding partners from mentha

Interacting proteins (67):
- ICE1 (interactor of little elongation complex ELL subunit 1)
- HNF1A (HNF1 homeobox A)
- CTBP2 (C-terminal binding protein 2)
- PAK1 (p21 (RAC1) activated kinase 1)
- USP11 (ubiquitin specific peptidase 11)
- FAM53C (family with sequence similarity 53 member C)
- MAP3K1 (mitogen-activated protein kinase kinase kinase 1)
- PTGES3 (prostaglandin E synthase 3)
- TECR (trans-2,3-enoyl-CoA reductase)
- KPNB1 (karyopherin subunit beta 1)
- DYNLL1 (dynein light chain LC8-type 1)
- SIPA1L3 (signal induced proliferation associated 1 like 3)
- TCEAL1 (transcription elongation factor A like 1)
- PKM (pyruvate kinase M1/2)
- TROAP (trophinin associated protein)
- SIPA1L2 (signal induced proliferation associated 1 like 2)
- CREBBP (CREB binding lysine acetyltransferase)
- FOXK1 (forkhead box K1)
- RBL2 (RB transcriptional corepressor like 2)
- PRKACA (protein kinase cAMP-activated catalytic subunit alpha)
- ENAH (ENAH actin regulator)
- FAM117B (family with sequence similarity 117 member B)
- RANBP9 (RAN binding protein 9)
- WDR6 (WD repeat domain 6)
- PPP1R3F (protein phosphatase 1 regulatory subunit 3F)
- HSP90AA1 (heat shock protein 90 alpha family class A member 1)
- DDB1 (damage specific DNA binding protein 1)
- MAPK14 (mitogen-activated protein kinase 14)
- EP300 (EP300 lysine acetyltransferase)
- BMAL1 (basic helix-loop-helix ARNT like 1)
- GSC2 (goosecoid homeobox 2)
- CCNA2 (cyclin A2)
- ATAD3B (ATPase family AAA domain containing 3B)
- AKAP11 (A-kinase anchoring protein 11)
- RB1 (RB transcriptional corepressor 1)
- GLCCI1 (glucocorticoid induced 1)
- RBL1 (RB transcriptional corepressor like 1)
- HDAC5 (histone deacetylase 5)
- DYRK1B (dual specificity tyrosine phosphorylation regulated kinase 1B)
- MAPK1 (mitogen-activated protein kinase 1)
- PRKAR1A (protein kinase cAMP-dependent type I regulatory subunit alpha)
- ZNF516 (zinc finger protein 516)
- FAM117A (family with sequence similarity 117 member A)
- MCM7 (minichromosome maintenance complex component 7)
- PCBD2 (pterin-4 alpha-carbinolamine dehydratase 2)
- ID2 (inhibitor of DNA binding 2)
- PCBD1 (pterin-4 alpha-carbinolamine dehydratase 1)
- KIAA0232 (KIAA0232)
- LZTS3 (leucine zipper tumor suppressor family member 3)
- HIPK2 (homeodomain interacting protein kinase 2)
- EGLN2 (egl-9 family hypoxia inducible factor 2)
- SKI (SKI proto-oncogene)
- LZTS2 (leucine zipper tumor suppressor 2)
- ICE2 (interactor of little elongation complex ELL subunit 2)
- MAP2K3 (mitogen-activated protein kinase kinase 3)
- DCAF7 (DDB1 and CUL4 associated factor 7)
- MED23 (mediator complex subunit 23)
- STUB1 (STIP1 homology and U-box containing protein 1)
- KAT8 (lysine acetyltransferase 8)
- EP400 (E1A binding protein p400)
- MISP (mitotic spindle positioning)
- ABCD3 (ATP binding cassette subfamily D member 3)
- HSP90AB1 (heat shock protein 90 alpha family class B member 1)
- MSL3 (MSL complex subunit 3)
- SIPA1L1 (signal induced proliferation associated 1 like 1)
- RNF169 (ring finger protein 169)
- CDKN2A (cyclin dependent kinase inhibitor 2A)
